# purine nucleotides degradation II (aerobic)

Organism: Mus musculus
Source: MouseCyc, ConsensusPathDB

Genes (14):
Ada, Adad1, Adad2, Adarb1, Gda, Impdh1, Impdh2, Nt5c1b, Nt5c2, Nt5dc2, Nt5e, Pnp, Pnp2, Xdh
